Intestinal Ulcer MP:0000512
Mus musculus, Enrichr library MGI Mammalian Phenotype Level 4 2024

Set type: genes associated with a phenotype
Resource: http://www.informatics.jax.org/

Genes (22):
Abcb1b, B3gnt6, Cftr, Cgn, Fads2, Gnai2, Gpa33, Il2, Ltbp4, Misp, Mmp7, Muc13, Muc2, Nfil3, Nlrp6, Pglyrp1, Pglyrp2, Pglyrp3, Pglyrp4, Plg, Trp53, Vdr
